Set: MAGEH1
Species: Homo sapiens
Database: Harmonizome dataset NURSA Protein-Protein Interactions
Description: melanoma antigen family H1. This gene belongs to the non-CT (non cancer/testis) subgroup of the melanoma-associated antigen (MAGE) superfamily. The encoded protein is likely associated with apoptosis, cell cycle arrest, growth inhibition or cell differentiation. The protein may be involved in the atRA (all-trans retinoic acid) signaling through the STAT1-alpha (signal transducer and activator of transcription 1-alpha) pathway. [provided by RefSeq, Aug 2013] (NCBI Entrez Gene Database, 28986)
Link: http://www.ncbi.nlm.nih.gov/gene/28986
Set type: interacting protein
Association: protein-protein associations by co-occurrence of proteins in complexes recovered using IP-MS
Measurement: protein complex by immuno-precipitation followed by mass spectrometry

Genes (6):
SLX4, PHF3, CDT1, NPAT, DDX27, PPP2R3B
